Organism: Homo sapiens
Source: Harmonizome dataset GDSC Cell Line Gene Expression Profiles
Set type: cell line
Association: gene-cell line associations by differential expression of gene across cell lines
Measurement: gene expression by microarray

High expression (343):
ARMC6, GPER1, TCL1A, CDK10, UNC45A, REPIN1, LDLRAP1, MTHFSD, LTB4R2, SNRPA1, GBE1, RHOBTB2, KARS1, KLHDC4, SIT1, RFX5, SRSF2, ZNF276, RFC3, MON1B, CTBP1, TCF3, LRCH4, WRAP53, MLYCD,
FBXO31, MYBL2, HPS6, RFWD3, SSNA1, APRT, CHD1L, DDX54, HMHB1, XRCC3, CIITA, DCLRE1B, ACTB, TAF1C, GINS2, HCFC1, LETM1, BANP, EIF4A3, EIF3B, POLM, IGLL1, FPGS, ZNF507, USP29,
ZNF282, BLM, KIAA1654, FBXW10B, PAPOLA, CIAO3, KCND3, LHPP, DUT, GLRX5, EIF2B5, MRPL9, SH2D3C, HMGB1, CORO7, LOC650293, NIPA2, EPB42, ORAI2, RPRD2, SF3B3, SNRPA, COG4, POLR2J2, CD81,
PTBP1, RANGRF, PI4KB, SIRT6, RAG2, GRAP, S1PR4, PRUNE1, ORC6, METTL17, MAX, GGA1, ZNF335, ATF5, UBAP2, NEIL1, PPIA, FBXO40, ZBED1, TEC, KLK14, TFDP2, PRKRIP1, TOP2B, MCM7,
TRAPPC2L, DCAF11, WAS, ZNF592, TRAIP, TCF25, STMN1, ZSCAN5A, CALM3, HOXA3, ASF1B, POLE3, H3C12, PML, BAHCC1, CLSPN, ELP6, SAE1, SCNM1, IMP4, LRRK1, POGZ, ADRA1B, TMEM131L, COMMD4,
PMS2P1, CASP2, FCHO1, PEX11B, NRGN, PPP2R5C, RASAL1, SSBP2, MRM3, MYBPH, FANCA, ARHGEF18, POLH, MYL4, GTF3C5, NUP210, TNFRSF13B, ELAVL1, SHCBP1, SAFB, OCM, TKFC, MTA1, RSPH14, CUX1,
TNPO3, DAXX, TBC1D1, BAZ1B, GNAT1, BCR, ADAM7, TRGV5, MPI, CENPM, PLCG2, TPSD1, ESPL1, AVPR1B, IGHD, ISOC2, CCDC69, HNRNPD, DCXR, CEACAM4, ANAPC2, PYY, PSMA6, MVK, NADK,
ATP2A3, TNNI1, MS4A5, EHD1, NDUFS7, POLD2, ZNF107, SF3B4, MAGEB4, DDX56, ENPP3, FDFT1, SHMT2, MAZ, GPR18, ACLY, TMA7, SGTA, TRMT2A, ANP32A, IGHM, EDC4, CENPT, CLASRP, AMELY,
MRPS11, POLDIP2, BTK, ADAT1, ROBO4, GTPBP1, ZKSCAN3, LIG1, GJA3, TROAP, ATP4A, KDM5C, FANCI, THOP1, TREX1, SNRPG, MAPKBP1, SPHK2, CACNG5, CD38, FBXW4P1, TARS2, ELAC2, PTCRA, PSMB9,
GNAZ, TERF2IP, ZNF76, CHST15, HLA-DPA1, DDX19A, VPREB3, HP, PRPF3, SLTM, PLCH2, PPP2R3B, ADGRV1, CLEC10A, MBD3, IL2, TMEM160, POLD1, POU2F1, MAP4K2, CPSF4, PARP16, TARDBP, HPS4, TCL6,
TDP1, SLC25A5, ILKAP, TRAPPC6A, RECQL4, CHRNA10, HPS1, PYHIN1, VRK1, SOX18, GNG7, DCAF4, FBXL18, CD72, MRPL16, RPA1, ST3GAL2, SUGP1, XRCC6, CDC25A, MAST3, JCHAIN, FEN1, MRTFA, ZBTB17,
PSMB4, THOC6, NSD2, DBT, BCL2L11, DRD1, ADAM2, PYCR3, TBCCD1, COX4I1, CNKSR2, RASGRP2, RELB, TRA2B, REXO4, ARHGAP33, MTHFD1, SLC22A8, SIVA1, ANP32E, PVRIG, SEPTIN9, LOC81691, TSGA10, SPI1,
MUTYH, CHRM5, SMARCB1, WDR62, SEPTIN6, MFNG, STRADA, RND1, TOP3B, GPR132, BCAS4, SNX1, FBXO11, PUF60, DDX39A, AGAP2, MAML3, TXNL4B, PITX3, ALOX5, FXN, GRK2, AHSA1, MTMR10, ORAI3,
LRRFIP1, PA2G4, SMARCA4, HLA-DRB6, IGSF6, TSNAXIP1, VPREB1, AHDC1, FBXO41, TAF6, FAABTP, APH1A, TNFRSF17, HMGN3, POLG, CYBA, AFF2, PCOTH

Low expression (218):
TEX2, HSPA1B, NKRF, CREBL2, PIGL, PKD2, ZMYND11, UBB, HNRNPH2, RXRA, TMEM106B, SLC16A3, SELENOW, CNIH4, LACTB2, UNC50, STOM, OCRL, GNE, SERINC1, CDK2AP1, SLC25A24, MAFF, PPP4R3B, ARMCX3,
HES1, PEPD, H1-10, BCL2L2, DEPDC1, RNF2, GNPDA1, STAM, DBN1, NCK2, CLIP2, IFNAR1, ITGAV, ZNF226, LRFN3, MKS1, JUN, TSPAN6, PTPRF, AGK, RNF11, KCTD3, CTSH, FAM13A, POFUT1,
ARHGEF10L, RAB15, DNAJC3, RFPL3, ACOX1, ADNP2, SEPTIN8, PDIA5, SPATA20, ABCE1, CAMK2N1, TMEM43, RAPGEF2, PLSCR4, NCKAP1, BSG, ZNF185, ETV5, SPCS1, IAPP, TRIP10, GORASP1, ATP9A, MRPL33, TRIM45,
SLC9A1, TMBIM1, SDF2, CGRRF1, LAPTM4B, ARF4, KIF1B, LAMTOR5, EPHX1, IGFBP6, MFSD1, YIPF5, PCBD1, FMNL2, PLEKHA1, ATP6AP2, TBC1D8, CD99, PDIA3, ITGB1, CRY1, EEF1AKMT3, LRRC42, S100A11, RGS5,
SPHAR, ARHGAP32, ATF7, ATF3, UBE2D4, YTHDC2, ADIPOR1, LAPTM4A, MXRA7, RPS6KA3, ZNF629, BACE1, STEAP3, HBP1, VANGL1, PFN2, GPD2, TVP23B, DSTYK, TUBB6, CPNE3, KCTD17, DMXL2, CST3, CTSV,
MOB3B, CPM, SOCS2, YPEL5, S100A6, STK4, DOLK, JMJD1C, ATRN, CEP70, ABCA2, B4GALT2, NDUFC1, SH3BP4, SIK2, RNF14, TSKU, TMEM59, FTH1, SLC19A2, TENT5A, TSPAN15, ANKRA2, PEX7, TCEAL4,
F12, ITM2C, BOLA1, EPC1, AP2B1, IL1R1, RIOX2, SYNJ2BP, DBNDD2, TGFB3, ZSCAN26, PAM, SUPT7L, DYNC1LI2, TPM1, SLC11A2, BTBD3, TLCD3A, SOX9, KIFBP, PPP2CB, HEBP1, HOXB9, SGSH, TMEM168,
ACTR8, FUCA1, CSTB, SCYL2, TAF12, CPT1A, PLK3, DNAH3, TMED7, KDM5B, HEXB, ATP1B1, SPRED2, RHOB, ZKSCAN8, STAM2, NT5DC3, DUSP3, MAP3K7, TMEM115, BAAT, OSBPL1A, RB1CC1, TCEAL9, WNT5A,
TGFBR3, MANSC1, RCN1, HPSE, TTC33, RIPK1, ACVR2A, PCDHGC3, RTN4, KIF5B, TIMP2, PREX2, KLF3, ITGB8, TRHDE, BRCC3, MRPL44, OAT

Gene list: ST486
disease: Burkitts lymphoma (Cell Line Ontology, CLO_0009143)
